Organism: Homo sapiens
Source: Harmonizome dataset DisGeNET Gene-Disease Associations
Set type: disease
Association: gene-disease associations curated from genetic association studies
Measurement: genetic association by data aggregation from genome-wide association and other genetic association studies

Genes (195):
AREG, NGF, SLC26A4, MYD88, IL1A, GSDMB, IL32, TLR8, GDF15, GAST, CRP, EIF4G3, IL4, IFNA13, PSMB9, SRSF3, GABPA, IFNL2, LSS, IL4R, AHSA1, ICOSLG, LEPROT, MYO5A, IL6,
SIRT1, ITGAL, IRAK2, ATF6, ACBD3, SOD1, CCR5, SMOC1, MAVS, EDNRA, IGF1, FASTK, TDP2, RIGI, ILF3, CXCL10, MYDGF, MAP3K1, SYT1, NT5E, DUSP1, DECR1, ICAM1, DUSP12, CASP3,
CYBB, CXCL1, IFNB1, MAPK14, SERPINA1, RIPK1, FEV, IL17C, DEFB4B, HSPA5, CDHR3, NOS2, MAPK3, EGFR, RELA, ACTB, TOLLIP, RNF19A, VLDLR, TSLP, BCL2, SOCS1, MTOR, LBR, IFIH1,
DEFB103A, SFPQ, ADRA2B, NCF2, ARG1, ITGB2, SSTR4, SQSTM1, EIF4G1, SMAD3, GSDMD, GPR42, CXCR6, IL17A, IFNG, IL33, XBP1, ADRA1A, HLA-C, IL10RB, ICOS, TLR2, NR4A3, HNRNPD, GORASP1,
KLRD1, SOAT1, TICAM1, IL10, TXNRD1, IRF3, MCAM, MEFV, LPAR2, GRAP2, IFNAR1, PELI1, NLRP3, DDIT3, LRRN2, DUSP10, TLR7, DEFB103B, MYLK, OAS1, SOD2, AIMP2, TRIM69, MMP2, CXCR2,
BRS3, NFE2L2, CAV2, IL5, IRAK4, CCL2, POLDIP2, ABCB6, NANOS2, NCF1, IRF7, TBX21, TNFSF14, ISG15, TNF, CCL8, PI4KB, CRK, HPGDS, MAPK1, MUC5B, ROBO3, NR3C1, CAMP, ORMDL3,
PTAFR, RSAD2, CXCL8, RNASEL, IL13, IL25, MBL2, IFNL1, PCBP2, F10, NOD2, IL11, MYO5B, NOTCH3, TLR3, WNK1, IRAK1, PAGR1, PSMB8, IFNLR1, NLRC5, ACKR3, ITGAM, PLAAT4, IFNA1,
TGFB1, LDLR, LEPR, ADH5, CRLF2, VDR, MAPK8, DEFB4A, GALNS, CCL11, IL1B, ITGAX, CX3CL1, CCL5, KLK1, FOXO3, FOXA2, VEGFA, ABCA1, SMAD1

Set: Rhinovirus Infection
Link: https://www.disgenet.org/browser/0/1/0/C0276447
